Phenotype: spinal nerve
Species: Danio rerio
Database: ZFIN single-gene phenotypes, by affected structure or process
Description: Bilaterally-paired nerve connecting each segment of the spinal cord to the limbs and organs.
Identifier: ZFA:0005662
Parent terms: is a nerve; part of peripheral nervous system
Child terms with annotated genes: dorsal spinal nerve (1); ventral spinal nerve (2)
Aspect: zebrafish anatomy

Genes whose perturbation gives this phenotype (2):
- slc33a1 (solute carrier family 33 member 1): (axon increased branchiness) WT + MO1-slc33a1 ZDB-PUB-141118-1; (axon decreased length) WT + MO1-slc33a1 ZDB-PUB-141118-1
- fbln5 (fibulin 5): (myelinating Schwann cell decreased amount) nkuasgfp1aTg; ue101Tg + MO1-fbln5 ZDB-PUB-201028-6; (myelination in peripheral nervous system decreased process quality) nkuasgfp1aTg; ue101Tg + MO1-fbln5 ZDB-PUB-201028-6

Further genes annotated to more specific terms (2):
l1camb, tcf15
